# mirror movements 4

Organism: Homo sapiens
Source: Rat Genome Database disease ontology annotations
Evidence codes: IAGP association of genotype and phenotype

A congenital mirror movement disorder that has material basis in heterozygous mutation in the NTN1 gene on chromosome 17p13.

Genes annotated directly (1):
- NTN1 (netrin 1): IAGP from ClinVar; IAGP from OMIM

Identifier: DOID:0070638
Synonyms: MRMV4
Parent terms: is a autosomal dominant disease; is a congenital mirror movement disorder; is a Dyskinesias
